PMC2691965__F2
Homo sapiens, Harmonizome dataset PFOCR Pathway Figure Associations 2023

Toll-like receptor (TLR) activation (Pathway Figure Optical Character Recognition, )

Study: PMC2691965
Link: https://pfocr.wikipathways.org/figures/PMC2691965__F2.html
Set type: pathway

Genes (12):
- IRF3 (interferon regulatory factor 3)
- TLR6 (toll like receptor 6)
- TIRAP (TIR domain containing adaptor protein)
- MYD88 (MYD88 innate immune signal transduction adaptor)
- CD14 (CD14 molecule)
- TLR5 (toll like receptor 5)
- TLR3 (toll like receptor 3)
- TLR7 (toll like receptor 7)
- TRAF6 (TNF receptor associated factor 6)
- TLR4 (toll like receptor 4)
- TLR2 (toll like receptor 2)
- TLR1 (toll like receptor 1)
